GO term: regulation of leukocyte migration
Species: Canis lupus familiaris
Database: Gene Ontology annotations
Description: Any process that modulates the frequency, rate, or extent of leukocyte migration.
Identifier: GO:0002685
Synonyms: regulation of immune cell migration; regulation of leucocyte migration
Parent terms: is a regulation of immune system process; is a regulation of cell migration
Regulates: regulates leukocyte migration
Child terms with annotated genes: negative regulation of leukocyte migration (21); positive regulation of leukocyte migration (79); regulation of leukocyte chemotaxis (64); regulation of cellular extravasation (22); regulation of mononuclear cell migration (74); regulation of neutrophil migration (22); regulation of eosinophil migration (1)
Aspect: biological process
Evidence codes: IEA electronic annotation

Genes annotated directly (3):
- PTPN22 (protein tyrosine phosphatase non-receptor type 22): involved in, IEA
- CXCR3 (C-X-C motif chemokine receptor 3): involved in, IEA
- ANXA1 (annexin A1): involved in, IEA

Further genes annotated to more specific terms (115):
TREM2, SPI1, C5, C5AR2, ST3GAL4, MOSPD2, CXCL12, ADTRP, CXCL13, A0A8I3Q4R3, FUT4, CXCL10, MCU, CSF1R, RHOA, CALR, ZP3, CCR2, TNFAIP6, CCL19, VEGFB, BST1, LGALS3, CCR1, MIF,
GCNT1, A0A8I3S9C7, MSTN, ASCL2, LOC119868795, IL12A, DEFB124, CMKLR1, DAPK2, MIA3, CREB3, MADCAM1, JAM2, OXSR1, CCR6, AKIRIN1, LGMN, S100A14, PADI2, WNK1, CAMK1D, CD99, RARRES2, TNFRSF14, STK10,
BCR, KLRK1, HOXA7, TNFSF18, FPR2, FADD, GAS6, ADAM8, TRPV4, C3AR1, SELE, LYVE1, TNFRSF18, LRCH1, SPN, VEGFD, MMP14, EMILIN1, XG, IL27RA, HMGB1, DOCK8, NBL1, F2RL1, PTK2B,
CX3CR1, GPR15LG, THY1, GCSAML, ZNF580, PLVAP, GDF15, RAC2, AIRE, CCL21, VEGFC, GCSAM, RAC3, ADAM10, JAM3, MTUS1, STK39, CD69, AIF1, WNT5A, C5AR1, DUSP1, IL23A, SERPINE1, CD9,
CCL3, PYCARD, VEGFA, ABL1, CSF1, PGF, FUT7, CCR7, CHST2, P2RY12, CXCL17, FUT9, CCL28, P4HB, THBS4
